positive regulation of chylomicron remodeling
Homo sapiens, Gene Ontology annotations

Any process that increases the rate, frequency, or extent of chylomicron remodeling. Chylomicron remodeling is the acquisition, loss or modification of a protein or lipid within a chylomicron, including the hydrolysis of triglyceride by lipoprotein lipase and the subsequent loss of free fatty acid.

Identifier: GO:0090319
Synonyms: positive regulation of chylomicron remodelling
Parent terms: is a positive regulation of cellular component organization; is a positive regulation of multicellular organismal process; is a regulation of chylomicron remodeling
Regulates: positively regulates chylomicron remodeling
Aspect: biological process
Evidence codes: ISS sequence or structural similarity

Genes annotated directly (1):
- GPIHBP1 (glycosylphosphatidylinositol anchored high density lipoprotein binding protein 1): involved in, ISS PMID:17403372
